Organism: Homo sapiens
Source: Enrichr library Rummagene kinases
Set type: gene sets mined from supplementary tables of open-access papers
Resource: https://rummagene.com/

Genes (319):
RADX, ROR2, APP, PCSK1N, TNFAIP3, PDGFRL, GADD45B, PSMB8, APOBEC3G, PLCH2, RSL1D1, TP63, FEN1, GJB3, PTGS2, GPR162, UTP14C, FLVCR2, KLF6, EPHA1, MED16, SERPINB2, FHOD3, PMEPA1, FBLIM1,
CDKN1C, IGFBP2, AHNAK2, PROS1, MBP, MAP2, PHF3, NFKBIZ, DDR1, SNCA, PALM, EXT1, CDKN2A, SH3RF2, MPZL2, SNAI2, NDRG1, HES2, IL1B, U2SURP, SOX15, LIPG, SERPINE1, AKIP1, EFHD1,
GPX3, TNIP1, SSB, SFRP1, FERMT1, FOXA2, ITGB4, LAMC2, SLC7A5, SERINC2, RAI14, EMP3, FOSL1, ALKBH7, PRDX2, TNNI2, MGARP, SPHK1, ANXA8L1, LIMA1, TAX1BP1, CXCR4, ARMCX1, JAG2, JUP,
IL1A, PPP1R14C, FOSB, CCT7, GNL2, ATG4B, BOLA2, SLC1A3, SERPINB5, ZFP36, HMBS, GLDC, GRINA, UBB, APOBEC3D, RIPPLY3, ANXA8, CD1D, LAGE3, CYBRD1, PRKD1, SH3KBP1, BGN, RBM4, DMBT1,
FOS, APOBEC3H, ACBD7, COL7A1, COL17A1, PNISR, RTL8A, PLAAT3, ELOA, FBLN5, OGG1, SNTB1, ARPC5, CDKN2C, PDLIM7, LAMB3, SMPDL3A, DSP, ZMYND8, GNL3, MOCS1, SDC1, CAMK1, DDX10, TACC2,
GYPC, STK26, SPA17, KRT19, PDGFC, HES1, PSMC4, PHACTR3, IRF6, HOOK1, KRT5, MYH9, DSG3, BEX2, GOT1, LAMA3, TUBB2B, KYNU, MECOM, RGS2, PRPF6, FOXA1, ITGB2, MAD2L1BP, ETFB,
MAP7, ADRB2, MST1R, RRAGD, MT1X, BNC1, CAP2, CDH1, ARHGEF3, GPNMB, HS1BP3, TNC, TACSTD2, MFRP, ADORA1, HSPA4, INPP4B, ACTN1, MED24, CDCA3, MLXIPL, LYAR, CNTNAP1, SRPX2, EIF2A,
COBLL1, SIX5, GSE1, STX11, CHST15, TRIB1, PNN, AXIN2, RGMA, MXRA7, DBP, SPRY4, FXYD5, SOX9, CD99L2, CDC25C, MCRS1, CCND2, EPCAM, APOBEC3F, CLDN1, E2F2, ZNF750, HCFC1R1, F3,
SOX7, DUSP6, BEX3, JUNB, MKX, RAC2, CMIP, DLL1, MT2A, ABTB3, PROM2, SEC14L2, PAK6, CDC50B, BICD2, APOBEC3B, CARD10, SYTL2, C1S, NLGN2, HAS3, PCDH18, TRMT112, ARHGDIB, PMP22,
BHLHE40, STEAP3, STOM, IRX3, CD44, CDCA5, FAT2, HMOX1, SPTSSA, CAMK2N1, SLC47A2, CFD, CCNF, KEAP1, SNURF, PRRT3, SGPP2, FRAT2, TIMP4, NOL8, EPHB6, S100A14, CCDC106, OIP5, SDCBP2,
GOLGA5, BEX1, TMEM40, SLC47A1, CNTFR, CDS1, FBLN1, MFGE8, PPP3R1, ACOT1, BST2, SNRPN, PSRC1, SACK1H, RASSF1, MAL2, DPP7, TGFA, TSPAN3, LBH, ACOT2, TRIP11, RASIP1, CDK2, F2RL1,
IKBKG, UTP14A, TLE2, RTL8B, ANXA1, SFN, TPM2, RRBP1, GPATCH4, EDN1, EPB41L5, BUB1B-PAK6, RTL8C, BOLA2B, WDR1, MCM7, ERCC1, RNF5, IL6, LRATD2, SH3PXD2A, C1QTNF5, ABCC3, FOXD1, SLC16A5,
FASTK, DDX18, MYO1D, AFAP1L2, C1QL1, SPHK2, ALDH3B1, SLC39A3, MPDU1, MRPL54, RBPMS2, GCHFR, SV2A, NAPRT, EBNA1BP2, KCNK6, ALYREF, HMGA1, SURF6

Gene set: PMC5491004-pone.0178865.s012.xlsx-Exclusive PIK3CA probes-Symbol PIK3CA
Study: PMC5491004
